Transcription factor: ZBTB25 (zinc finger and BTB domain containing 25)
Species: Homo sapiens
Database: ChEA3 tissue library, breast
Content: genes co-expressed with the factor in samples of this tissue

Co-expressed genes (300):
SEC14L6, EFCAB11, SPIRE2, ZNF793, ZNF554, ZNF675, DAPK2, PKD1L2, SLC35E3, ZNF383, PCDH11Y, BCLAF3, ZNF283, CA5A, GJC1, ZNF506, RPS6KA5, TNNT2, LRRC57, WHAMM, GTF2IRD2, IDO2, GABPB2, ZNF556, ZNF665,
RILPL2, ZNF674, ARL5C, NANOG, CFAP221, CHST12, AC063976.7, C5AR2, MORN3, C2orf81, HINFP, RP11-111M22.2, ZNF70, METTL2B, ZNF483, RP11-307A17.2, RP11-124D2.7, CNR2, CHST6, TCEANC2, ZNF791, MS4A10, BNIP3P28, ASPA, GEMIN6,
ZNF891, SLC16A10, GPR82, PKHD1, YIPF4, CATSPERG, TMEM192, XPNPEP3, SAG, ZNF850, RP11-455G16.1, MTO1, ZNF766, NMNAT1, OR7D2, ZNF321P, LAIR1, MED28, ZFP14, AC005176.2, ATP6AP1L, ABHD1, ZNF713, GATD1, TYW5,
DRAXIN, SPATA31D1, OPA3, LRRC74B, LRTOMT, RASEF, ATP1A4, RP11-820K3.3, MAPKAPK5, SCAI, AC110926.4, ZNF430, NIBAN3, CTD-2521M24.4, SLC25A16, PLCXD1, SFI1, CHRNA7, GPALPP1, INPP5B, RP11-284H12.1, MIR9-1HG, FBXO48, EXD1, ATG16L2,
AL356289.1, RNF125, SLC36A2, IZUMO1, SPACA6, NPFFR1, TSPAN10, TCF23, LINC02210, MTND4LP31, TMEM116, DNAL1, CYB5R5, PPP5D1P, IGHVII-30-43, TRMT9B, SCRT2, RP11-2I17.1, TSLIG3C, MS4A2, LRRC36, RP11-169L17.3, HELB, HYKK, GOLGA6A,
TMEM236, OR5L1, CRPPA, ACBD7, SLC26A8, UQCRHL, C2orf92, ZNF716, TM2D3, AP006285.1, AP006285.2, TMEM266, ZNF844, SSBP2, CCR4, ALG14, AP4S1, CTB-134H23.3, CSPG4P12, ZNF8, RP11-339B9.1, ABHD18, ABRAXAS1, CA5B, LRRC2,
ACKR5, OLA1P3, ZNF765, DACT3, RP11-266I3.1, IGHVIII-25-1, MTFMT, GRM1, ZNF726, HAP1, ZNF154, MRPS17P1, MANSC1, AGO3, ZNF546, FAAP24, ZNF396, FAM90A27P, RAD51D, RP11-583F24.5, ZNF829, OR2T2, PARGP1, KPLCE, ACOT11,
AC026150.6, PNLIPRP1, MCF2L2, ZKSCAN7P1, GPR101, OR5A2, ARSG, KRT18P59, CIMIP5, ZNF345, RP11-738O11.9, ZNF347, GTF2IP7, PRR20C, FECHP1, RP11-586D19.1, RP1-197J16.1, DNMT3L, NUTM2HP, CROCCP3, RP11-775L16.1, ZNF445, RP11-41L14.1, RP4-775C13.2, AC105342.1,
SNX29P2, C17orf75, DDX39AP1, RP3-388N15.2, CLCP2, ATCAY, SLC6A19, PSPN, CCNB3P1, OR2AP1, CYP3A5, FAM153B, TVP23C, PSG6, NEU2, RP11-646E18.3, MPLKIP, SLC24A4, WDR31, AC111200.2, AC010240.2, SLC4A5, OR1D5, RP3-406C18.1, ZNF440,
TGM7, KCTD19, GALR1, IGHV3OR16-6, RPL7P51, KCNA10, AC103564.6, FAM9B, ARL2BPP5, OR5L2, FRMPD1, THAP6, UBFD1P1, BMS1P1, OR4N5, ATP6V0A2, KPRP, C2CD3, IGKV2D-24, DCAF13P2, SCAND2P, CTD-2535L24.2, RP11-428P16.2, PCDHB1, AC156455.2,
SPRYD4, OR9A1P, OR5BE1P, THA1P, RP11-286N22.8, DPY19L2P2, TRIM64DP, TRIM72, RP1-101G11.2, ZNF490, ADAMTS7P1, RIMS2, KLRD1, AC092159.1, LMX1A, RPSAP71, RP13-198D9.4, PHB1P10, RP5-944M2.4, DDX25, CTD-2623H2.7, KRTAP9-1, OR2Q1P, BTNL3, AC004985.12,
HTR3B, RP11-332P22.2, IFNWP15, RP11-348M3.6, CACNA1A, OR2T5, ACTRT1, GUSBP3, RP11-1K3.1, CYP17A1, RP11-336N8.1, DUXAP4, OR5AK1P, KIR3DX1, ELAVL4, RP11-736I10.2, BOD1P2, RP11-342M1.7, HMGB1P8, LCE4A, PGGT1BP2, SLC30A4, CLNK, RP11-58E21.1, FAM177A1
